negative regulation of ATP citrate synthase activity (GO:2000984)
Homo sapiens, miEAA, GO Annotations indirect mature

microRNAs (4):
- hsa-miR-122-5p
- hsa-miR-181a-5p
- hsa-miR-197-3p
- hsa-miR-877-5p
